# membrane organization

Organism: Candida albicans SC5314
Source: Gene Ontology annotations
Aspect: biological process
Evidence codes: IBA biological aspect of ancestor

A process which results in the assembly, arrangement of constituent parts, or disassembly of a membrane. A membrane is a double layer of lipid molecules that encloses all cells, and, in eukaryotes, many organelles; may be a single or double lipid bilayer; also includes associated proteins.

Genes annotated directly: involved in, IBA (4):
CAALFM_C102000WA, CAALFM_C104200CA, CAALFM_CR06170WA, SAR1

Further genes annotated to more specific terms (143):
PEP12, CAALFM_C504420WA, CAALFM_C702780WA, VPS13, SKP1, FAS2, TCB3, CAALFM_C200790CA, TIM22, CAALFM_C502210WA, CDC10, TIM12, MDM10, SAM51, SEC22, CAALFM_C108840WA, TIM13, SLD1, CAALFM_C504150CA, QDR2, TIM9, SNF7, ATG15, TIM10, IST2,
TIP1, PMP3, TAZ1, CAALFM_C701600WA, QDR3, TOM70, PGA63, DNF2, SPT23, PMP5, CBK1, CAALFM_C111760CA, CAALFM_C208060WA, QDR1, CAALFM_CR07370WA, CAALFM_C208160CA, USO1, GLO3, CAALFM_C100460WA, SHP1, HET1, CAALFM_C406650WA, SAM37, VPS4, CAALFM_C504620CA,
MIM1, CAALFM_C604100WA, SEC24, CAALFM_CR00890CA, VPS3, TCB1, CAALFM_C102760WA, CAALFM_C102510WA, VTI1, TOM7, TLG2, CDC50, RVS167, CAALFM_C202000WA, KAR5, LAG1, MOB2, CHO1, DNF1, VPS8, SEC4, SEC14, CAALFM_C600240CA, NEO1, SSO2,
CAALFM_C105490CA, CTA1, EPT1, SEC9, DNF3, RTA2, CAALFM_C405160CA, CDR1, VPS17, DNM1, SEC13, NAG6, VPS41, SMP2, CAALFM_CR05970CA, SYN8, CAALFM_C602930WA, RVS161, CAALFM_CR03930CA, ERG11, KIN3, SHE9, ACT1, CAALFM_C104340CA, CAALFM_C701660CA,
AGE3, SEC8, PDE2, CAALFM_C100660CA, FEN1, CAALFM_C701740CA, CAALFM_C401140CA, ACC1, PRM1, DRS2, CAALFM_C113690CA, SEC12, HOF1, KIN2, CAALFM_CR04280CA, OSH4, CAALFM_C403320WA, CAALFM_CR03530WA, FPK1, KAR3, CDR2, CAALFM_C200320WA, CAALFM_C207640WA, SEC23, VPS34,
CAALFM_C302080WA, CAALFM_C702470CA, SAM50, CDR3, CAALFM_C203410WA, RTA3, CAALFM_C601210WA, CAALFM_C504550WA, CAALFM_C306520CA, CAALFM_C301170WA, LEM3, SPO7, CAALFM_C306050CA, RVS162, VAM3, CAALFM_C400590CA, C6_01020W_A, CAALFM_CR04410WA

Identifier: GO:0061024
Synonyms: cellular membrane organisation; cellular membrane organization; membrane organisation
Parent terms: is a cellular component organization
Child terms with annotated genes: vesicle budding from membrane (16); nuclear envelope organization (24); mitochondrial membrane organization (27); plasma membrane organization (16); membrane disassembly (1); membrane raft organization (7); protein insertion into membrane (17); membrane fusion (26); spore membrane bending pathway (1); membrane assembly (15); nuclear membrane organization (19); membrane fission (1); endoplasmic reticulum membrane organization (6); regulation of membrane lipid distribution (19); membrane bending (1); mitotic nuclear membrane biogenesis (6); intermembrane lipid transfer (4)
